SOX5 (SRY-box transcription factor 5)
Homo sapiens, ChEA3 tissue library, cervix

Content: genes co-expressed with the factor in samples of this tissue

Co-expressed genes (300):
SMO, RP11-566K19.5, ZNF853, TUBA1A, SALL2, TMEM98, SYNPO2, BNC2, ZFHX4, ZNF608, NFASC, GASK1B, PGM5, JCAD, TRO, JAM3, SLIT2, PTPRD, ADGRL3, PPFIA2, TMEM200C, LARGE1, KCNMA1, C1QTNF7, HTR2A,
SCN2A, PRLR, DCHS1, CCDC80, ERICH2, TTC3P1, PEG3, TRHDE, JAZF1, PRICKLE1, CACNA1H, STON1-GTF2A1L, ARHGEF25, TMEM26, RUNX1T1, KLF17P2, TSPAN11, KCNC1, SGCD, SNCA, SNCAIP, RASGRF2, CELF2, ZNF254, FERD3L,
ZNF32, IRAG1, CYP2U1, FOXN3, ZNF135, CYS1, MYLK, ANKRD35, GJA1, NR2F1, SEMA5A, FAM184A, SLC7A3, LRRTM1, SFRP4, RARB, DIP2C, GNG2, MFAP5, NID1, CRYM, SHC3, LRRC32, CXXC4, CCDC85A,
PI15, BAALC, MMP16, DAAM2, LAMA2, APBB1, TTLL1, WASHC2C, COL11A1, KDR, C21orf91, OAZ2, KALRN, ALDH1A1, TEK, CCDC74B, TSLP, PDZRN3, LRFN5, SYT9, RASL12, UCHL1, RP11-611L7.2, ESR1, MRGPRF,
IRS4, MRPS6, LHFPL6, APBB2, ZNF711, ARHGAP20, LTBP2, AC090774.2, MOCS1, FRZB, SERP2, HAND2, ZNF502, MLIP, FAM90A11, ARMH4, GOLM2, IGFBP2, FGF20, GPRASP1, GRIA3, SLC5A9, WASHC2A, ZFTA, TAFA5,
RP11-815J4.6, TP53TG3, ABCA9, PABPC5, ATP6V0E2, TMEM132B, MEGF10, UBE2Q2, AMOT, MEOX2, CACNA1C, AC010731.4, HPSE2, IDS, SYT11, ZNF300P1, NXF4, MAP6, ZEB1, TBC1D2B, GOLGA8VP, KCNQ2, PIP4P2, LDB2, PRR16,
PODN, DPT, HYDIN2, AF001550.9, MAGED1, SNRPCP3, GPR137B, FGF10, RNF144A, PNMA8B, HOXB2, EML1, CDC14A, HSD17B6, XYLT1, LRRTM3, MAGED4, AC011043.1, RP11-632K20.2, SCN8A, KCNJ8, LCNL1, BACH2, MAGED4B, RP11-344E13.1,
PURG, PDGFRB, CYP4F22, MAPK10, RMDN2, VCAN, ITGBL1, HDX, SMIM14, RP11-578F21.10, MVB12B, CADPS2, THSD7A, SCUBE2, RP11-746M1.2, FAM228A, KCNJ4, AC010091.1, SLC1A7, NDN, TSPAN33, PTPN21, CUBN, IL17B, CCDC39,
FAT3, SULF1, SALL1, MAPK8IP1, GALNT11, NPTX2, GSTA4, NRP1, RSPO1, RHOXF1P3, SCN3A, MTURN, SCN9A, LOXL1, PRKAR2B, TMEM132D, GSN, DDIT4L, RP11-146E13.5, PIWIL4, EPHB6, PCDHGA4, RGL1, RHOJ, DPYSL4,
ADCY4, LRRC4B, ATOSA, C14orf132, BTNL2, ROCK1, SSPN, APBA1, ALDH1A2, LARP6, VIM, AC240274.1, CNTN4, CGNL1, ZNF423, ZCCHC24, PCDHB5, VASH1, CTNNA3, MICU3, ZKSCAN7, MT1X, ZRANB1, RP11-673C5.1, RAI2,
FMOD, PLXNA4, RNF185, TMF1, RP11-248C1.3, NEFL, TOX, KCNH8, PNMA6A, L3MBTL3, SELENON, JAM2, SPARCL1, GAS7, MAF, SCN5A, CBR3, HSD17B14, NR2F2, ZNF569, CLIP3, PRDM2, EFNB3, RP11-974F13.1, ALDOB,
AMD1P1, NRP2, SMAD9, ZNF454, ACSS3, GDF7, SLC9A9, PRKG1, ST13, MAGEL2, AKTIP, SERTM2, STARD13, PPP1R3B, NAP1L3, ABCB4, HOXB4, TMEM150C, PLPP4, TET1, CTTNBP2NL, ENHO, UNC119B, TMEM229A, RP3-393P12.1
